mitotic chromosome condensation (GO:0007076)
Danio rerio, FishEnrichr library GO Biological Process 2018

Set type: genes annotated to a Gene Ontology biological process

Genes (11):
- cdca5 (cell division cycle associated 5)
- ncapd2 (non-SMC condensin I complex, subunit D2)
- ncapd3 (non-SMC condensin II complex, subunit D3)
- ncapg (non-SMC condensin I complex, subunit G)
- ncaph (non-SMC condensin I complex, subunit H)
- nipbla (NIPBL cohesin loading factor a)
- nipblb (NIPBL cohesin loading factor b)
- nusap1 (nucleolar and spindle associated protein 1)
- phf13 (PHD finger protein 13)
- phf23a (PHD finger protein 23a)
- phf23b (PHD finger protein 23b)
